Organism: Rattus norvegicus
Source: Gene Ontology annotations
Aspect: biological process
Evidence codes: ISO sequence orthology

Genes annotated directly (1):
- Ric8a (RIC8 guanine nucleotide exchange factor A): acts upstream of or within, ISO

GO term: cell-cell adhesion involved in gastrulation
The attachment of one cell to another cell affecting gastrulation.
Identifier: GO:0070586
Parent terms: is a cell-cell adhesion; part of gastrulation
